Compound: D[Cha4,Dap8]VP
Species: Homo sapiens
Database: Probes & Drugs

Targets (4):
- AVPR1A (arginine vasopressin receptor 1A): biochemical pActivity 5.75
- AVPR1B (arginine vasopressin receptor 1B): cellular pActivity 8.0
- AVPR2 (arginine vasopressin receptor 2): biochemical pActivity 5.98
- OXTR (oxytocin receptor): biochemical pActivity 6.32; cellular pActivity 5.92
